Transcription factor: NHLH2 (nescient helix-loop-helix 2)
Species: Homo sapiens
Database: ChEA3, GTEx co-expression library
Content: the 300 genes whose expression follows the factor's most closely across GTEx samples

Co-expressed genes (300):
IGLON5, TIAM1, MYT1, MEGF11, GPR137C, TRIM67, ELAVL3, NRXN2, CA10, KCNK9, KCNC1, ZIC3, FSTL5, GRIA4, SRRM3, EN2, AKAIN1, ZIC4, CARMIL3, ADAM22, GRM1, TFAP2E, ZIC5, VSX1, FAM131C,
SRGAP3, ZIC2, CBLN1, GRIK2, TMEM145, TMEM132E, RIT2, FAT2, SYT4, BARHL2, CNPY1, PAX6, UNCX, CALN1, SRRM4, KCND2, PPFIA4, CKMT1B, TMEM178A, CHN2, SLC35F4, SLC8A2, PCDHGC4, MMP24, DISP2,
CLVS2, ENO2, SHF, CACNA1A, CCDC175, MAP3K9, NEUROD1, TUBB4A, GABRA6, GALNT13, KCTD2, ABCG4, TMEM266, NEUROD2, GABRD, TLX3, ZIC1, ANK3, DNM3, GRM4, PCLO, BARHL1, CDH22, MIR124-1HG, PRR35,
ACAP3, XKR7, SCN2A, ATP6V1G2, AMER3, ALS2, OTX2, CBLN3, VPS53, CRTAM, STRC, RNF112, PPIP5K1, ZBTB18, ADAM11, CDH18, DIRAS2, TRIM9, CACNG2, SYT9, UBAP1L, CAMKK2, ETV1, SH3GL2, SYT2,
GLRA2, STMN2, GALNT9, MTCL1, STXBP5L, SPTBN4, NPTX1, CAMK4, MTCL2, RASGRF1, SYNGR1, SLC6A7, KCNK1, GLCE, GOLGA7B, CCDC177, MAST1, KLC1, RUFY2, PCDHA8, TMC2, TMEM151B, STXBP1, CHD7, GRIN2C,
OR1F1, SLC12A5, FAM131B, SPOCK2, NREP, ZFYVE28, FGF17, RBFOX3, MCF2L, ZP2, PKIB, TRPM3, SMIM18, LINC02054, PKD1, IQSEC3, RGS11, GPR83, HECTD4, PPM1H, IGSF21, PAK5, TNFRSF25, RHBDL1, SHISA8,
MAGEE2, CERS5, RIMS1, FGF3, GACAT2, VAX2, NRXN3, KCNA1, BTBD3, ABLIM1, STX1B, PRRT2, TRIM46, NPFFR1, FAM241B, OIP5-AS1, RAC3, MAPK8IP3, ACP7, HTR5A, WSCD2, MAP6D1, KIAA0513, POLB, UNC80,
OPCML, MDGA1, PTPRR, PLK5, C14orf132, MKRN2OS, PDZD7, SNAP91, GPR158, PVALEF, DIP2B, RELN, VWC2, KIAA0087, SNAP25, RASGEF1C, SKOR1, MICAL2, CLASP2, KCNAB3, ZNF521, KCTD8, MADD, KAZN, PTPRD,
CADM3, YPEL4, DAB2IP, LINC02210, LINC02010, RAB3IP, BEND6, NIPAL3, ADD2, DGCR5, PCDHA5, CPLX2, CACNA1B, CLSTN3, SS18L1, NDRG4, ST18, HCN3, SAMD14, LGALS16, RTN4R, PSD3, NDRG3, PLCH2, BRICD5,
ARFGEF3, FBXO44, SPTAN1, CKMT1A, PURG, GPR162, GFOD2, SMIM13, PHEX-AS1, TRIM3, CPNE9, HPCAL1, CCNP, GRIPAP1, TSPAN5, SBK1, MAP1B, CELSR3, NMNAT2, KCNJ9, ANKRD34C, PRKCZ-AS1, KCTD6, GRID2, LINC00304,
SALL2, APBA2, MAB21L1, CACNB4, LINC01561, AP3B2, PLEKHD1, CDH10, LCN8, TRIM11, C20orf204, IGDCC3, PPP2R5B, PRKCZ, SCRT2, RMND5A, PWAR6, RALYL, KLC2, CLSTN1, RIPPLY2, CAMK2N2, ARHGEF33, CDR2L, L1CAM,
PABPC1L2A, B3GNT4, TDRKH-AS1, CNTN6, SLC1A6, PLEKHG5, KCNJ3, RAB37, B4GALNT1, KIFC2, SPHKAP, ZNF702P, ZNF382, POLR3F, RAB26, RPS6KA4, ARK2C, PCBP4, CXXC5, KLHL3, KRTAP5-AS1, CAMK2B, LZTS3, LINC02552, CPLX4
